1-alkylglycerophosphocholine O-acyltransferase activity
Homo sapiens, Gene Ontology annotations

Catalysis of the reaction: 1-alkyl-sn-glycero-3-phosphocholine + acyl-CoA = 1-alkyl-2-acyl-sn-glycero-3-phosphocholine + CoA.

Identifier: GO:0047191
Parent terms: is a acyltransferase activity, transferring groups other than amino-acyl groups
Aspect: molecular function
Evidence codes: IEA electronic annotation

Genes annotated directly (3):
- LPCAT2 (lysophosphatidylcholine acyltransferase 2): enables, IEA
- LPCAT4 (lysophosphatidylcholine acyltransferase 4): enables, IEA
- LPCAT1 (lysophosphatidylcholine acyltransferase 1): enables, IEA
